# autoimmune lymphoproliferative syndrome type 3

Organism: Saccharomyces cerevisiae S288C
Source: Alliance of Genome Resources disease annotations
Evidence codes: IEA electronic annotation

An autoimmune lymphoproliferative syndrome that has material basis in homozygous mutation in the PRKCD gene on chromosome 3p21.

Associated genes (1):
- PKC1 (protein kinase C): implicated via orthology, IEA based on PRKCD (Hsa)

Identifier: DOID:0110119
Synonyms: ALPS3; autoimmune lymphoproliferative syndrome type III; AUTOIMMUNE LYMPHOPROLIFERATIVE SYNDROME, TYPE III CAUSED BY MUTATION IN PRKCD; PRKCD-RELATED CONDITION
Parent terms: is a autosomal recessive disease; is a common variable immunodeficiency; is a autoimmune lymphoproliferative syndrome
